PD133008
Homo sapiens, Probes & Drugs

Targets (5):
- CYP1A2 (cytochrome P450 family 1 subfamily A member 2): biochemical pActivity 4.4
- CYP2C19 (cytochrome P450 family 2 subfamily C member 19): biochemical pActivity 4.5
- CYP2D6 (cytochrome P450 family 2 subfamily D member 6 (gene/pseudogene)): biochemical pActivity 4.5
- TP53 (tumor protein p53): biochemical pActivity 4.8
- TSHR (thyroid stimulating hormone receptor): biochemical pActivity 4.5
